Curated gene-disease associations, Comparative Toxicogenomics Database
Organism: Homo sapiens

Acidosis: NFE2L2 (PMID 29618784); SLC9A4 (PMID 20484819)
Acidosis, Renal Tubular: SLC4A1 (PMID 23460825, 9312167); SLC4A4 (PMID 18614622)
Acquired Immunodeficiency Syndrome: IFNA1 (PMID 9612607); IFNG (PMID 9612607); IL2 (PMID 9861562)
Acquired angioedema: KNG1 (PMID 9734886); SERPING1 (PMID 23406939, 9734886); SERPING1 (PMID 23406939, 9734886)
Acro-Osteolysis: ZMPSTE24 (PMID 12913070, 17152860)
Acrocallosal Syndrome: FOXG1 (PMID 18627055); KIF7 (PMID 21552264)
Acrocapitofemoral Dysplasia: IHH (OMIM 607778)
Acrocephalopolysyndactyly Type II: MEGF8 (OMIM 614976); RAB23 (OMIM 201000)
Acrocephalosyndactylia: FGFR2 (PMID 17694057, 19186770, 9002682, 9502772); TWIST1 (PMID 15923834, 23354436)
Acrodermatitis: ITPR3 (PMID 27258892); PSMB9 (PMID 27258892); SLC39A4 (PMID 16714095, 16819703, 16889938, 17190629, 17202136)
Acrodermatitis enteropathica: SLC39A4 (PMID 12068297, 14709598, 15358787, 17483098)
Acrodysostosis: PDE4D (OMIM 614613); PRKAR1A (PMID 27825928)
Acrofacial dysostosis, Nager type: SF3B4 (OMIM 154400)
Acromegaly: GH1 (PMID 1682667, 18381583, 18388193, 3059976, 6237480); GNAS (PMID 11254676); IGF1 (PMID 1682667, 18381583, 18388193, 9186818)
Acromelic Frontonasal Dysostosis: ZSWIM6 (OMIM 603671)
Acromesomelic dysplasia, Maroteaux type: NPR2 (OMIM 602875)
Acth-Independent Macronodular Adrenal Hyperplasia: ARMC5 (OMIM 615954); GCGR (PMID 20529775); GNAS (OMIM 219080)
Activated Protein C Resistance: PROS1 (PMID 11703344); TFPI (PMID 11703344)
Acute-Phase Reaction: ANG (PMID 9464241)
Acyl-CoA Dehydrogenase Family, Member 9, Deficiency of: ACAD9 (PMID 21057504)
Addison Disease: CIITA (PMID 18593762); CLEC16A (PMID 18593762)
Adducted Thumbs Syndrome: CHST14 (PMID 20004762)
Adenine phosphoribosyltransferase deficiency: APRT (OMIM 614723)
Adenocarcinoma, Clear Cell: BCL2 (PMID 9754764); TP53 (PMID 9754764)
Adenocarcinoma, Follicular: KRAS (PMID 27440272); THRB (PMID 27440272)
Adenocarcinoma, Mucinous: HOXD9 (PMID 26075790)
Adenoma, Oxyphilic: KRT7 (PMID 16927643); PVALB (PMID 16927643)
Adenomatous Polyps: APC (PMID 12810952); DEFA5 (PMID 15844706)
Adenosine Triphosphate, Elevated, Of Erythrocytes: PKLR (OMIM 102900)
Adenosine monophosphate deaminase deficiency: AMPD1 (PMID 10996775, 11102975, 1631143)
Adenylate Kinase Deficiency, Hemolytic Anemia Due To: AK1 (OMIM 612631)
Adenylosuccinate lyase deficiency: ADSL (PMID 10888601, 10958654, 12833398)
Adjustment Disorders: HDAC5 (PMID 17988634)
Adrenal Cortex Diseases: POMC (PMID 11370731)
Adrenal Gland Diseases: CGA (PMID 20146381)
Adrenal Insufficiency: CYP11A1 (PMID 11502818); NR5A1 (PMID 10369247); RAX (PMID 27941970)
Adrenal Insufficiency, Congenital, With 46,Xy Sex Reversal: CYP11A1 (OMIM 613743)
Adrenal hyperplasia 2: HSD3B2 (PMID 25526675)
Adrenal hyperplasia, congenital, type 5: CYP17A1 (OMIM 202110)
Adrenocortical Adenoma: PRKACB (PMID 29669941)
